Organism: Drosophila melanogaster
Source: FlyEnrichr library GO Biological Process GeneRIF
Set type: genes linked to the term through PubMed papers that mention both

Genes (24):
- 192347
- BicD (Bicaudal D)
- Chc (Clathrin heavy chain)
- Cog7 (Component of oligomeric golgi complex 7)
- Egfr (Epidermal growth factor receptor)
- ema (endosomal maturation defective)
- Gga (Golgi-localized, gamma-adaptin ear containing, ARF binding protein)
- grk (gurken)
- Hrs (Hepatocyte growth factor regulated tyrosine kinase substrate)
- lqfR (liquid facets-Related)
- Lrrk (Leucine-rich repeat kinase)
- PAPLA1 (Phosphatidic Acid Phospholipase A1)
- Pi4KIIalpha (Phosphatidylinositol 4-kinase II alpha)
- Rab1 (Rab1)
- Rab2 (Rab2)
- Rab3 (Rab3)
- Rab9 (Rab9)
- Rala (Ras-like protein A)
- sau (sauron)
- serp (serpentine)
- Snap29 (Synaptosomal-associated protein 29kDa)
- Syx1A (Syntaxin 1A)
- Tg (Transglutaminase)
- Ykt6 (YKT6 v-SNARE)

Gene set: early endosome to Golgi transport (GO:0034498)
